IDH-mutant anaplastic astrocytoma
Homo sapiens, Rat Genome Database disease ontology annotations

An anaplastic astrocytoma carrying IDH mutations.

Identifier: DOID:0080875
Synonyms: IDH-MUTANT ASTROCYTOMA
Parent terms: is a anaplastic astrocytoma
Evidence codes: IAGP association of genotype and phenotype

Genes annotated directly (10):
- ARID1A (AT-rich interaction domain 1A): IAGP from ClinVar PMID:27993330
- ATRX (ATRX chromatin remodeler): IAGP from ClinVar PMID:22886134
- EPCAM (epithelial cell adhesion molecule): IAGP from ClinVar PMID:25741868
- KRAS (KRas proto-oncogene, GTPase): IAGP from ClinVar PMID:24714777
- MLH3 (mutL homolog 3): IAGP from ClinVar PMID:25741868
- NF1 (neurofibromin 1): IAGP from ClinVar PMID:25741868
- PDGFRA (platelet derived growth factor receptor alpha): IAGP from ClinVar PMID:23438035; IAGP from ClinVar PMID:27582545
- PIK3CA (phosphatidylinositol-4,5-bisphosphate 3-kinase catalytic subunit alpha): IAGP from ClinVar PMID:25741868
- RAD54L (RAD54 like): IAGP from ClinVar PMID:25741868
- TP53 (tumor protein p53): IAGP from ClinVar PMID:11793474; IAGP from ClinVar PMID:12700230; IAGP from ClinVar PMID:12826609; 1 more
